Organism: Homo sapiens
Source: LncTarD

Negatively regulated targets (2):
- AKT1 (AKT serine/threonine kinase 1): Gastric cancer, cell proliferation(-);cell cycle(-);apoptosis process(+);PI3K/AKT signaling pathway(-);ERK/MAPK signaling pathway(-); PMID 30720166
- EPHB2 (EPH receptor B2): Gastric cancer, cell proliferation(-);cell cycle(-);apoptosis process(+);PI3K/AKT signaling pathway(-);ERK/MAPK signaling pathway(-); PMID 30720166

Regulator (lncRNA or gene): PICART1 (p53 inducible cancer associated RNA transcript 1)
